Organism: Homo sapiens
Source: DrugCentral

Targets (16):
- GABRG1 (gamma-aminobutyric acid type A receptor subunit gamma1): pKi 4.4; ion channel
- GABRB3 (gamma-aminobutyric acid type A receptor subunit beta3): pKi 4.4; ion channel
- GABRG3 (gamma-aminobutyric acid type A receptor subunit gamma3): pKi 4.4; ion channel
- GABRB2 (gamma-aminobutyric acid type A receptor subunit beta2): pKi 4.398; ion channel
- GABRB1 (gamma-aminobutyric acid type A receptor subunit beta1): pKi 4.4; ion channel
- GABRD (gamma-aminobutyric acid type A receptor subunit delta): pKi 4.4; ion channel
- GABRA5 (gamma-aminobutyric acid type A receptor subunit alpha5): pKi 4.4; ion channel
- GABRP (gamma-aminobutyric acid type A receptor subunit pi): pKi 4.4; ion channel
- GABRA3 (gamma-aminobutyric acid type A receptor subunit alpha3): pKi 4.4; ion channel
- GABRG2 (gamma-aminobutyric acid type A receptor subunit gamma2): pKi 4.398; ion channel
- GABRA4 (gamma-aminobutyric acid type A receptor subunit alpha4): pKi 4.4; ion channel
- GABRE (gamma-aminobutyric acid type A receptor subunit epsilon): pKi 4.4; ion channel
- GABRA2 (gamma-aminobutyric acid type A receptor subunit alpha2): pKi 4.4; ion channel
- GABRA1 (gamma-aminobutyric acid type A receptor subunit alpha1): pKi 4.398; ion channel
- GABRA6 (gamma-aminobutyric acid type A receptor subunit alpha6): pKi 4.4; ion channel
- GABRQ (gamma-aminobutyric acid type A receptor subunit theta): pKi 4.4; ion channel

Compound: progabide
